Organism: Pseudomonas aeruginosa PAO1
Source: Gene Ontology annotations
Aspect: molecular function
Evidence codes: IEA electronic annotation

Genes annotated directly (2):
- aruF: enables, IEA
- aruG: enables, IEA

GO term: L-arginine N-succinyltransferase activity
Catalysis of the reaction: succinyl-CoA + L-arginine = N2-succinyl-L-arginine + CoA + H+.
Identifier: GO:0008791
Parent terms: is a N-succinyltransferase activity; is a amino acid acyltransferase activity
